Set: GOMF_U3_SNORNA_BINDING
Species: Homo sapiens
Database: MSigDB 2026.2.Hs, GO molecular function
Description: U3 snoRNA binding
Exact source: GO:0034511

Members (11):
- ISG20 (interferon stimulated exonuclease gene 20)
- SNU13 (small nuclear ribonucleoprotein 13)
- TBL3 (transducin beta like 3)
- UTP6 (UTP6 small subunit processome component)
- NHP2 (NHP2 ribonucleoprotein)
- PDCD11 (programmed cell death 11)
- XRCC5 (X-ray repair cross complementing 5)
- DHX37 (DEAH-box helicase 37)
- RRP9 (ribosomal RNA processing 9, U3 small nucleolar RNA binding protein)
- UTP25 (UTP25 small subunit processome component)
- PRKDC (protein kinase, DNA-activated, catalytic subunit)
